Organism: Homo sapiens
Source: Probes & Drugs

Targets (16):
- CYP2C9 (cytochrome P450 family 2 subfamily C member 9): biochemical pActivity 6.5
- TGR: biochemical pActivity 5.05
- PTPN11 (protein tyrosine phosphatase non-receptor type 11): biochemical pActivity 4.65
- HPGD (15-hydroxyprostaglandin dehydrogenase): biochemical pActivity 4.5
- IMPA1 (inositol monophosphatase 1): biochemical pActivity 4.55
- MAPT (microtubule associated protein tau): biochemical pActivity 4.55
- ALDH1A1 (aldehyde dehydrogenase 1 family member A1): biochemical pActivity 4.4
- MEN1 (menin 1): biochemical pActivity 4.47
- FBXO3 (F-box protein 3): biochemical pActivity 4.5
- CYP1A2 (cytochrome P450 family 1 subfamily A member 2): biochemical pActivity 5.25
- CYP2C19 (cytochrome P450 family 2 subfamily C member 19): biochemical pActivity 5.3
- CYP3A4 (cytochrome P450 family 3 subfamily A member 4): biochemical pActivity 5.65
- CYP2D6 (cytochrome P450 family 2 subfamily D member 6 (gene/pseudogene)): biochemical pActivity 4.7
- MAPK1 (mitogen-activated protein kinase 1): biochemical pActivity 4.45
- KMT2A (lysine methyltransferase 2A): biochemical pActivity 4.47
- KDM4E (lysine demethylase 4E): biochemical pActivity 4.5

Compound: WAY-335047
